Coffin-Siris syndrome 1
Xenopus laevis, Alliance of Genome Resources disease annotations

A Coffin-Siris syndrome that has material basis in an autosomal dominant mutation of the ARID1B gene on chromosome 6q25.3.

Identifier: DOID:0070042
Synonyms: ARID1B-related bafopathy; ARID1B-related condition; ARID1B-related disorder; autosomal dominant mental retardation 12; CSS1; HHID
Parent terms: is a Coffin-Siris syndrome
Evidence codes: IEA electronic annotation

Associated genes (2):
- arid1b.S (AT-rich interaction domain 1B S homeolog): implicated via orthology, IEA based on ARID1B (Hsa)
- arid1b.L (AT-rich interaction domain 1B L homeolog): implicated via orthology, IEA based on ARID1B (Hsa)
